Cell type: Proliferating myeloid cell, Bladder, Bladder Cancer
Species: Homo sapiens
Database: CellMarker 2.0
Papers: Single-cell RNA sequencing highlights the role of inflammatory cancer-associated fibroblasts in bladder urothelial carcinoma. Nature communications 2020 (PMID 33033240)
Tissue: Bladder
Condition: Bladder Cancer

Marker genes (1):
- TOP2A (DNA topoisomerase II alpha): experiment (PMID 33033240)
